Organism: Bos taurus
Source: Gene Ontology annotations
Aspect: biological process
Evidence codes: IEA electronic annotation

Genes annotated directly (1):
- AARS2: involved in, IEA

GO term: mitochondrial alanyl-tRNA aminoacylation
The process of coupling alanine to alanyl-tRNA in a mitochondrion, catalyzed by alanyl-tRNA synthetase. In tRNA aminoacylation, the amino acid is first activated by linkage to AMP and then transferred to either the 2'- or the 3'-hydroxyl group of the 3'-adenosine residue of the tRNA.
Identifier: GO:0070143
Parent terms: is a alanyl-tRNA aminoacylation; is a tRNA aminoacylation for mitochondrial protein translation
